Organism: Homo sapiens
Source: Human Phenotype Ontology gene annotations

Genes with this phenotype in their diseases (4):
- ATP1A2 (ATPase Na+/K+ transporting subunit alpha 2): Familial or sporadic hemiplegic migraine (ORPHA:569, occasional)
- CACNA1A (calcium voltage-gated channel subunit alpha1 A): Familial or sporadic hemiplegic migraine (ORPHA:569, occasional)
- PRRT2 (proline rich transmembrane protein 2): Familial or sporadic hemiplegic migraine (ORPHA:569, occasional)
- SCN1A (sodium voltage-gated channel alpha subunit 1): Familial or sporadic hemiplegic migraine (ORPHA:569, occasional)

Genes in whose patients this phenotype was looked for and not seen (1):
- SLC9A6 (solute carrier family 9 member A6): X-linked female-restricted neurodegenerative disorder with Parkinsonism and cognitive impairment (OMIM:301142, 0/2)

Phenotype: Alien limb phenomenon
Alien limb phenomenon refers to involuntary motor activity of a limb in conjunction with the feeling of estrangement from that limb.
Identifier: HP:0032506
Parent terms: is a Involuntary movements
